# Thap12

Organism: Mus musculus
Source: miEAA, miRTarBase mature

microRNAs (6):
- mmu-miR-127-3p
- mmu-miR-717
- mmu-miR-329-3p
- mmu-miR-362-3p
- mmu-miR-3097-3p
- mmu-miR-466g
